t53-cortex_female_4w
Rattus norvegicus (genes given as human orthologs), Harmonizome dataset MoTrPAC Rat Endurance Exercise Training

rat tissue sample identified by [tissue]_[sex]_[age in weeks] (Molecular Transducers of Physical Activity Consortium)

Set type: tissue sample
Association: gene-tissue sample association by differential expression of gene across tissue samples
Measurement: gene expression by RNA-seq

High expression (2):
PKLR, GNS

Low expression (1):
- SLC29A2 (solute carrier family 29 member 2)
